# PMC3958134-tx400402j Si 004.xlsx-PS up-Unnamed 8

Organism: Homo sapiens
Source: Enrichr library Rummagene signatures
Set type: gene sets mined from supplementary tables of open-access papers
Resource: https://rummagene.com/

Labelled up (639):
MBOAT1, GABRA5, CDCA7, ERMP1, MNX1, HACD4, ALPK2, ADAMTS17, ENOX1, NSG1, TOX2, CGN, COL9A2, SMARCA2, CDS1, JAZF1, PAX1, RBP7, SULT1C4, LDHA, PDGFC, CTSL, PLCG2, PLD1, MBD2,
SYT7, CLIC4, MTUS1, SHTN1, DNAJC12, HPS3, NEB, CDH3, SLC6A6, REEP1, KLF4, LRRTM1, RASSF6, PGM2, SMOC2, COL23A1, ERG, CSHL1, APOBEC3D, EML4, CRLS1, ADAMTS19, NR2F1, NFE2L3, RASSF3,
COL6A6, SHC3, MYLIP, GABRP, AK2, RAB27A, METRNL, COBL, CALB2, SMPDL3A, SYNE3, HEBP1, CTSH, ELF3, C1GALT1, ZFP3, CLXN, MCOLN3, ATP10D, CGNL1, TDRP, LDHD, PRR15, CCDC69, TRPA1,
FER, RBM47, CHST9, SLC49A4, AKR1C1, ENO1, SNX24, DLX6, PRKCH, UNC5C, BTG3, CSRP1, NPAS3, DCAF12L2, ZFP36L2, TAOK3, SERPINI1, NAAA, HHIPL2, AMER2, AFF3, NXPH2, TANC2, PGM2L1, CCN1,
MT2A, ELF5, TSHZ1, HS6ST3, GABRG2, CLN8, IGFBPL1, PDZD2, KLHL14, NRXN1, PPARGC1B, FZD10, ADGRE2, WWC1, DOCK5, PRSS16, ESRP1, DNAI3, MORC4, SGK1, HPSE, BRI3BP, SLC13A4, NLRP2, MITF,
FMO1, PAK6, PWWP2B, CYP39A1, SGIP1, TDRD5, SMAD7, BCAR3, PDE4B, DCXR, SH3BGR, MTUS2, NPFFR2, VDR, S100B, ATP6V0D2, SLC7A2, COL11A1, CEBPB, GPR158, SDCCAG8, MPP1, SPAG1, HEY2, MCOLN2,
ACP3, FOXP2, EPHA1, FBN2, PERP, SYBU, BMP7, MACC1, CPXM2, EPCAM, ASTN2, GABRB2, LYPD6B, PLEKHF2, PLEKHA2, PAG1, CASP8, EPSTI1, CLDN7, UBASH3B, GGTA1, LACC1, ESRP2, FREM2, FYN,
PPIB, TBC1D8B, ALPG, CREG1, CDH6, PCLO, ATP2C2, DCLK1, PLA2G2A, MCTP2, MANEAL, WDR72, SGCG, MAST4, TNFSF9, GDF10, RNF144B, KCNJ8, TINCR, CHCHD10, APOBEC3B, SH3GL2, RAB11FIP4, ZDHHC23, THSD7B,
ABCG2, SC5D, GXYLT2, S100A10, GRK5, ECE1, NR4A2, KIAA0040, RGS10, ITPR1, SPHK1, MEF2C, CA12, MAN1A2, CSF2RA, MAL2, CHSY3, APOBEC3G, MTHFD1, HAND1, CYP4X1, KRT19, TLR3, MAP3K20, KLHL4,
SCN9A, DCX, ITPR2, RNF128, CXCL3, BNC2, SGPP1, TMEM144, NME1, RAB25, FOXC1, KDM4C, BPNT2, DFFA, SLC30A1, PCDH19, KIF16B, MAPT, ALG13, PPARG, YAP1, RBFOX1, SLC46A1, PAX3, EFNA1,
NPL, ABTB2, BUB1B-PAK6, TMEM54, LUM, SEPTIN6, PNP, CCNE1, ST6GALNAC2, KLF5, MEIS2, SLIT3, STYK1, CNR1, ITIH5, H2AJ, CCDC172, MTMR6, LPCAT2, EPHA6, KHK, SGPP2, TJP2, CSGALNACT1, MYO7A,
BNC1, PRKCQ, HK1, DLX5, MYO5B, SELENOP, CACNA2D1, PLS1, RGS5, RIPPLY3, PPM1H, EFEMP1, SHANK2, SMTNL2, DEF6, ABHD15, GATA2, PCGF5, EPN3, RIPK4, SYT14, ABCB4, RHOBTB3, COL11A2, RETREG1,
GATA3, PDE4D, AP1S3, ANKRD22, RAB17, ETNK1, MYOCD, IRX4, ALPP, ALOX5, STRA6, ARRB1, GPX3, RSU1, TMCC3, CRISPLD2, MTARC1, LIPA, GATA6, DSP, TESC, CRABP2, MIDEAS, DENND4A, PLK2,
PCP4L1, CXCL2, GABRA2, RBMS3, SPIRE1, ETV5, CALCA, CELF4, GADD45B, GAS2, OSBPL3, TNS1, FOXP1, MOXD1, RRS1, CFAP95, ADRA2A, MPC1, AKR1C2, DAPK1, DRC11, LCK, MPZL2, PPP1R1C, PLSCR1,
SLC35F2, GATA5, SNX1, NAP1L5, SH2D4A, TMEM100, NRK, MRO, ANXA9, LRRC1, GAS7, PRADC1, FERMT1, TRIM6, SMYD2, TMEM139, ERO1A, POSTN, ONECUT2, GCH1, CFD, PPP1R3D, ENPP1, PPP1R3B, TRADD,
BAZ1A, BNIPL, MACIR, RDH10, KCNH7, TSLP, SCNN1A, CD99, CADM2, PRSS8, TIFA, PLXND1, LRRN4, ST8SIA4, KYNU, RGS4, MIA, ARHGAP29, ADK, NID1, HPGD, DCAF12L1, ANKH, OPN3, INPP4B,
CRISP3, ZFHX3, KCNG1, SLC25A12, HMCN1, DLX2, RARB, JUN, KCTD1, SLC2A13, BICC1, GHR, CACNA1B, SEMA3C, SH3KBP1, LYPD3, CGA, PDPN, FN1, MGAT5, ANXA3, PIEZO2, CCDC169, DDIT4, HMOX1,
HOXA1, ID4, MT1X, RIMS2, SLC37A1, RUNX2, SLC31A2, RPS6KA2, APOBEC3F, RASL11B, UCP1, CXCL1, UHRF1, DNAJC1, MYCT1, WNT5A, CSH2, CORO1A, MICAL2, CCDC68, CBLC, OAT, GSN, FOS, MME,
ATP6V0A4, LRP10, LPGAT1, GPR37, INHBA, MOCOS, TMEM243, MAP3K5, GM2A, BSPRY, TRIM25, BMP8A, FAM110B, DSC2, ANXA5, TANC1, GTSF1, SLC38A6, CBS, GFRA1, SPTLC3, FGF18, RREB1, SPOCK3, DIRAS2,
PRR16, SOWAHC, NDRG4, UTF1, SULT1C3, TAFA4, IDH2, BAG3, SLC7A1, TRHDE, SUSD4, NECAB1, IRX3, PTGER4, TCF19, GH2, PABPC5, NMU, GABRB1, NEDD4L, RUNX1T1, PROS1, SATB2, ABLIM3, RELL1,
AKR1C4, FNIP2, MFSD6, KISS1R, CDH7, RIOX2, NR4A3, OPCML, CDH11, NRP2, EML6, CD47, ADAM28, FLT1, BMPR1B, TCERG1L, SLC18A2, ISL1, SLC25A16, NRIP1, IGFBP7, ST14, FGF4, IRF6, HS6ST2,
CFTR, VGLL3, GSTP1, EXPH5, PKP2, DLX4, ESYT2, RBM20, PRSS12, TMPRSS4, SLC39A11, PPP3CC, KCNK12, NTM, RPRM, PATJ, LHX8, GRIA2, SEPTIN4, RPS24, PABPC4L, MAN1A1, COL5A1, DPPA2, GH1,
GDAP1, SLC44A3, TBC1D4, PLAC1, PHLDA1, SFXN3, ACKR3, LYPD6, NR3C2, LMF1, PPARA, EBF1, CSH1, BMP8B, SLFN5, ANXA1, ABCD3, LAMA2, CHP2, CUZD1, CDA, GUCY1A1, CCDC88C, SORBS2, FAH,
GPR157, SERTAD4, EPB41L4B, HERC6, MRS2, PIWIL4, KLHL29, JCAD, CRYL1, MAGI2, RHOQ, SYNE1, ADGRE5, PRNP, SLC16A6, FAR2, CCM2L, PPP2R5A, SNCA, EGFR, ALPI, PTPRE, BDKRB2, XIRP2, NMI,
CHSY1, SLC8A3, ADAMTS3, CMPK2, SCRG1, ANKRD44, DPF3, CAST, DUSP1, SCN3A, NFIA, RIMS1, AKR1C3, SKAP2, CTSV, PLA2G12A, NCOA7, FREM1, TSPO, RARRES2, NRGN, APOBEC3H, MUC4, WNT6, HS3ST5,
PGM1, STEAP3, GPR85, NLRP7, SPARCL1, MPPED2, ADCY2, TMED5, IL1R1, PDE4DIP, INPP5F, GPC5, TMEM163, NTS

Study: PMC3958134
